# DAPK1 (death associated protein kinase 1)

Organism: Homo sapiens
Source: KEA3, NetworKIN library
Content: substrates predicted by NetworKIN

Predicted substrates (38):
- CDH1 (cadherin 1)
- S100A14 (S100 calcium binding protein A14)
- ECT2 (epithelial cell transforming 2)
- YWHAB (tyrosine 3-monooxygenase/tryptophan 5-monooxygenase activation protein beta)
- HOXB7 (homeobox B7)
- TSC1 (TSC complex subunit 1)
- TNFRSF1A (TNF receptor superfamily member 1A)
- MAPK1 (mitogen-activated protein kinase 1)
- RASSF2 (Ras association domain family member 2)
- PTEN (phosphatase and tensin homolog)
- TP53 (tumor protein p53)
- PRDM2 (PR/SET domain 2)
- CEBPB (CCAAT enhancer binding protein beta)
- BRCA1 (BRCA1 DNA repair associated)
- AGAP2 (ArfGAP with GTPase domain, ankyrin repeat and PH domain 2)
- APAF1 (apoptotic peptidase activating factor 1)
- HLTF (helicase like transcription factor)
- RB1 (RB transcriptional corepressor 1)
- MGMT (O-6-methylguanine-DNA methyltransferase)
- BECN1 (beclin 1)
- CALM3 (calmodulin 3)
- PDCD6IP (programmed cell death 6 interacting protein)
- UVRAG (UV radiation resistance associated)
- DCC (DCC netrin 1 receptor)
- MAP1B (microtubule associated protein 1B)
- HSP90AA1 (heat shock protein 90 alpha family class A member 1)
- SMAD4 (SMAD family member 4)
- CADM1 (cell adhesion molecule 1)
- RASSF1 (Ras association domain family member 1)
- GRIN2B (glutamate ionotropic receptor NMDA type subunit 2B)
- RASSF5 (Ras association domain family member 5)
- TP73 (tumor protein p73)
- PTPN3 (protein tyrosine phosphatase non-receptor type 3)
- TSC2 (TSC complex subunit 2)
- CDKN1B (cyclin dependent kinase inhibitor 1B)
- CALD1 (caldesmon 1)
- MAPK3 (mitogen-activated protein kinase 3)
- BCL2 (BCL2 apoptosis regulator)
